Organism: Sus scrofa
Source: Gene Ontology annotations
Aspect: cellular component
Evidence codes: IBA biological aspect of ancestor

Genes annotated directly (2):
- A0A287AA37: is active in, IBA
- SNAP91 (synaptosome associated protein 91): is active in, IBA

GO term: extrinsic component of presynaptic endocytic zone membrane
The component of the presynaptic endocytic zone membrane consisting of gene products and protein complexes that are loosely bound to one of its surfaces, but not integrated into the hydrophobic region.
Identifier: GO:0098894
Parent terms: is a extrinsic component of presynaptic membrane; part of presynaptic endocytic zone membrane
